TG(18:4(6Z,9Z,12Z,15Z)/20:3n6/22:6(4Z,7Z,10Z,13Z,16Z,19Z))
Homo sapiens, Harmonizome dataset HMDB Metabolites of Enzymes

Link: http://www.hmdb.ca/metabolites/HMDB55469
Set type: metabolite
Association: protein-metabolite associations by manual literature curation
Measurement: association by literature curation

Genes (34):
- APOE (apolipoprotein E)
- CD36 (CD36 molecule (CD36 blood group))
- APOC3 (apolipoprotein C3)
- MTTP (microsomal triglyceride transfer protein)
- MGLL (monoglyceride lipase)
- APOB (apolipoprotein B)
- CPT1A (carnitine palmitoyltransferase 1A)
- CPT2 (carnitine palmitoyltransferase 2)
- PNLIPRP2 (pancreatic lipase related protein 2 (gene/pseudogene))
- DGAT1 (diacylglycerol O-acyltransferase 1)
- APOA4 (apolipoprotein A4)
- PNLIPRP1 (pancreatic lipase related protein 1)
- CES1 (carboxylesterase 1)
- PNLIP (pancreatic lipase)
- LIPG (lipase G, endothelial type)
- PLB1 (phospholipase B1)
- CPT1B (carnitine palmitoyltransferase 1B)
- DGAT2 (diacylglycerol O-acyltransferase 2)
- LIPC (lipase C, hepatic type)
- CETP (cholesteryl ester transfer protein)
- MOGAT1 (monoacylglycerol O-acyltransferase 1)
- CEL (carboxyl ester lipase)
- P4HB (prolyl 4-hydroxylase subunit beta)
- MOGAT3 (monoacylglycerol O-acyltransferase 3)
- APOA1 (apolipoprotein A1)
- LIPE (lipase E, hormone sensitive type)
- LIPF (lipase F, gastric type)
- LPL (lipoprotein lipase)
- LIPA (lipase A, lysosomal acid type)
- APOA5 (apolipoprotein A5)
- MOGAT2 (monoacylglycerol O-acyltransferase 2)
- PNPLA3 (patatin like domain 3, 1-acylglycerol-3-phosphate O-acyltransferase)
- SLC27A1 (solute carrier family 27 member 1)
- PNPLA4 (patatin like domain 4, phospholipase and triacylglycerol lipase)
